# large ascus

Organism: Schizosaccharomyces pombe
Source: PomBase single-locus phenotype annotations

A phenotype in which the ascus is larger than normal.

Genes whose perturbation gives this phenotype (20):
- cwf12 (protein Cwf12): cwf12delta (deletion, microscopy) PMID:28410370
- git3 (G-protein-coupled receptor Git3): git3delta (deletion, microscopy) PMID:28410370
- lys12 (homoisocitrate dehydrogenase Lys12): lys12delta (deletion, microscopy) PMID:28410370
- nth1 (DNA endonuclease III): nth1delta (deletion, microscopy) PMID:28410370
- nvj2 (uncharacterized protein): nvj2delta (deletion, microscopy) PMID:28410370
- pho1 (extracellular acid phosphatase Pho1): pho1delta (deletion, microscopy) PMID:28410370
- pzh1 (serine/threonine protein phosphatase Pzh1): pzh1delta (deletion, microscopy) PMID:28410370
- rec12 (DNA topoisomerase type II (DSB-forming) Rec12/Spo11): rec12delta (deletion, microscopy) PMID:28410370
- rip1 (ubiquinol--cytochrome-c reductase catalytic subunit Rip1): rip1delta (deletion, microscopy) PMID:28410370
- rpl1902 (60S ribosomal protein L19): rpl1902delta (deletion, microscopy) PMID:28410370
- sfc4 (transcription factor TFIIIC subunit Sfc4): sfc4delta (deletion, microscopy) PMID:28410370
- SPOM_SPAC11D3.06 (MatE family transporter): SPAC11D3.06delta (deletion, microscopy) PMID:28410370
- SPOM_SPAC1B3.15C (vitamin H transporter): SPAC1B3.15cdelta (deletion, microscopy) PMID:28410370
- SPOM_SPBC106.03 (steroid dehydrogenase): SPBC106.03delta (deletion, microscopy) PMID:28410370
- SPOM_SPBC16C6.01C (lysine methyltransferase): SPBC16C6.01cdelta (deletion, microscopy) PMID:28410370
- SPOM_SPCC550.08 (N-acetyltransferase): SPCC550.08delta (deletion, microscopy) PMID:28410370
- SPOM_SPCC736.13 (dehydrogenase): SPCC736.13delta (deletion, microscopy) PMID:28410370
- tos4 (transcription factor): tos4delta (deletion, microscopy) PMID:28410370
- vms1 (protein Vms1): vms1delta (deletion, microscopy) PMID:28410370
- xrc4 (protein Xrc4): xrc4delta (deletion, microscopy) PMID:28410370

Identifier: FYPO:0006013
Synonyms: enlarged ascus; increased ascus size; large asci
Parent terms: is a abnormal ascus morphology
